GO term: U1 snRNA 3'-end processing
Species: Rattus norvegicus
Database: Gene Ontology annotations
Description: Any process involved in forming the mature 3' end of a U1 snRNA molecule.
Identifier: GO:0034473
Synonyms: U1 snRNA 3' end processing
Parent terms: is a snRNA 3'-end processing
Aspect: biological process
Evidence codes: IBA biological aspect of ancestor

Genes annotated directly (2):
- Exosc8 (exosome component 8): involved in, IBA
- Exosc9 (exosome component 9): involved in, IBA
